regulation of epithelial to mesenchymal transition
Homo sapiens, Harmonizome dataset GO Biological Process Annotations 2023

Any process that modulates the rate, frequency, or extent of epithelial to mesenchymal transition. Epithelial to mesenchymal transition where an epithelial cell loses apical/basolateral polarity, severs intercellular adhesive junctions, degrades basement membrane components and becomes a migratory mesenchymal cell. (Gene Ontology, GO_0010717)

Link: http://amigo.geneontology.org/amigo/term/GO_0010717
Set type: biological process
Association: gene-biological process associations from curated gene annotations
Measurement: association by literature curation

Genes (84):
ADAM8 ADIPOR1 AGT ALX1 APLF AXIN2 BAMBI BCL9L BMP2 BMP5 CLASP1 CLASP2 COL1A1 CRB2 CTNNB1 DAB2 DAB2IP DAG1 EFNA1 ELL3 EPHA3 EPHA4 EZH2 FERMT2 FOXA1
FOXA2 FOXC1 GATA3 GCNT2 GLIPR2 GREM1 HPN IL17RD IL1B IL6 LDLRAD4 LEF1 LOXL2 LRG1 MAD2L2 MARK1 MCRIP1 MDK MTOR NKX2-1 OLFM1 OVOL2 PDPN PHLDB1 PHLDB2
PPP2CA PTEN PTK2 RGCC SDCBP SDHAF2 SERPINB3 SFRP1 SFRP2 SMAD2 SMAD3 SMAD4 SMAD7 SNAI1 SPRED1 SPRED2 SPRED3 SPRY1 SPRY2 TBX5 TGFB1 TGFB1I1 TGFB2 TGFB3 TGFBR1
TGFBR2 TIAM1 TNXB TWIST1 USF3 VASN WWTR1 ZNF703 ZNF750
